Organism: Rattus norvegicus
Source: Alliance of Genome Resources disease annotations
Evidence codes: IEA electronic annotation

Associated genes (11):
- Sec61a1 (SEC61 translocon subunit alpha 1): implicated via orthology, IEA based on SEC61A1 (Hsa)
- Pecam1 (platelet and endothelial cell adhesion molecule 1): marker via orthology, IEA based on PECAM1 (Hsa)
- Fcgr2a (Fc gamma receptor 2A): marker via orthology, IEA based on FCGR2A (Hsa)
- Il21r (interleukin 21 receptor): implicated via orthology, IEA based on IL21R (Hsa)
- Dclre1c (DNA cross-link repair 1C): implicated via orthology, IEA based on DCLRE1C (Hsa)
- Mbl2 (mannose binding lectin 2): implicated via orthology, IEA based on MBL2 (Hsa)
- Icos (inducible T-cell co-stimulator): implicated via orthology, IEA based on Icos (Mmu)
- Nfkb2 (nuclear factor kappa B subunit 2): implicated via orthology, IEA based on Nfkb2 (Mmu)
- Fcgr2al1 (Fc gamma receptor 2A like 1): marker via orthology, IEA based on FCGR2A (Hsa)
- RT1-Bb (RT1 class II, locus Bb): implicated via orthology, IEA based on HLA-DQB1 (Hsa)
- RT1-B (RT1 class II, locus B): implicated via orthology, IEA based on HLA-DQB1 (Hsa)

Further genes annotated to more specific terms (12):
Cd19, Cd81, Cr2, Ikzf1, Il21, Irf2bp2, Lrba, Ms4a1, Nfkb1, Prkcd, Tnfrsf13b, Tnfrsf13c

Disease: common variable immunodeficiency
An agammaglobulinemia that is characterized by low Ig levels with phenotypically normal B cells that can proliferate but do not develop into Ig-producing cells and that results in insufficient production of antibodies needed to respond to exposure of pathogens.
Identifier: DOID:12177
Synonyms: acquired agammaglobulinemia; acquired hypogammaglobulinemia; common variable agammaglobulinemia; common variable hypogammaglobulinemia; common variable immune deficiency; common variable immunodeficiencies
Parent terms: is a agammaglobulinemia
Child terms with annotated genes: common variable immunodeficiency 1 (1); common variable immunodeficiency 2 (1); common variable immunodeficiency 3 (1); common variable immunodeficiency 4 (1); common variable immunodeficiency 5 (1); common variable immunodeficiency 6 (1); common variable immunodeficiency 7 (1); common variable immunodeficiency 8 (1); common variable immunodeficiency 10 (1); common variable immunodeficiency 11 (1); common variable immunodeficiency 12 (1); common variable immunodeficiency 13 (1); common variable immunodeficiency 14 (1); autoimmune lymphoproliferative syndrome type 3 (1)
